Moyamoya disease 1
Homo sapiens, DisGeNET, all sources

UMLS: C2931384
Class: Disease or Syndrome

Score 0.3 or more (2):
- RNF213 (ring finger protein 213)
- ACTA2 (actin alpha 2, smooth muscle)

Score 0.1 to 0.3 (19):
- GUCY1A1 (guanylate cyclase 1 soluble subunit alpha 1)
- MTHFR (methylenetetrahydrofolate reductase)
- MYRF (myelin regulatory factor)
- LRP1 (LDL receptor related protein 1)
- PLOD1 (procollagen-lysine,2-oxoglutarate 5-dioxygenase 1)
- TCN2 (transcobalamin 2)
- TSC22D2 (TSC22 domain family member 2)
- MAGI2 (membrane associated guanylate kinase, WW and PDZ domain containing 2)
- CFDP1 (chromatin remodeling protein CFDP1)
- RAPGEF4 (Rap guanine nucleotide exchange factor 4)
- DOCK9 (dedicator of cytokinesis 9)
- FBXO25 (F-box protein 25)
- SMPDL3B (sphingomyelin phosphodiesterase acid like 3B)
- NLN (neurolysin)
- RPTOR (regulatory associated protein of MTOR complex 1)
- CARD14 (caspase recruitment domain family member 14)
- SBF2 (SET binding factor 2)
- JAZF1 (JAZF zinc finger 1)
- RNF213-AS1 (RNF213 antisense RNA 1)

Score below 0.1, mostly text-mined (71):
EMD, GCY, VEGFA, ASL, DSC3, TGFB1, ACTB, CAV1, MMP3, MMP9, TIMP2, ANGPT2, APOE, CASP3, ELN, HLA-DRB1, IL10, KDR, PDGFRB, ALDH1A2, CEBPZ, BRCC3, BMPR2, CBL, CD40,
CLU, CCR5, DFFA, GJA1, CFH, HLA-A, HLA-DQB1, HP, IL1B, CXCL8, RPSA, MMP2, MYLK, NOS3, PENK, SERPINA1, PKD1, PTPN11, CCL2, CCL5, CXCL5, SIX3, SPTAN1, STAT3, TGIF1,
THBD, TIMP1, TIMP4, SHOC2, APLN, CRLF1, CD163, USP15, CXCR6, OGFR, ECD, MMD, FLVCR1, DYNC2H1, OBSCN, MTFMT, MMS, GEN1, MIRLET7C, CCER2, MIR6722
